# CEBPG (CCAAT enhancer binding protein gamma) (part 3 of 4)

Organism: Homo sapiens
Source: UniBind robust binding sites
Method: ChIP-seq peaks with a well-placed motif match, within 1000 bases of a transcription start site; from most of the collection's experiments

Genes with a site, most supported first, continued:
PPP6R3, MRGPRF, MRGPRF-AS1, SMIM38, CCND1, LTO1, PPFIA1, SHANK2-AS1, AP003498.1, FAM86C1P, ENSG00000291186, ALG1L9P, ENSG00000254593, NUMA1, LRRC51, LRTOMT, ANAPC15, LOC401703, AP002892.2, ENSG00000255672, FCHSD2, P2RY2, LOC124902709, P2RY6, ARHGEF17,
FAM168A, MRPL48, UCP2, C2CD3, PPME1, LIPT2, LIPT2-AS1, RNF169, ENSG00000255136, MOGAT2, WNT11, THAP12, GVQW3, EMSY, ENSG00000254755, AP003119.3, ENSG00000288853, GAB2, LINC02720, RAB30, RAB30-DT, ANKRD42-DT, ENSG00000276179, TMEM126A, AP003128.1,
EED, ENSG00000261645, SNORA18, SNORD5, MIR1304, MED17, ENSG00000250519, C11orf97, AMOTL1, KDM4D, CCDC82, JRKL, AP003066.1, ANGPTL5, YAP1, YAP1-DT, TMEM123, ENSG00000281655, RPL21P96, CASP5, CARD16, ENSG00000289383, AP000766.1, SMARCE1P1, SLC35F2,
DDX10, ENSG00000287245, ENSG00000270423, RDX, HOATZ, CFAP68, C11orf52, IL18, TEX12, PTS, AP000462.1, APOA5, APOC3, SIK3, AP000936.1, CEP164, AP000892.1, MPZL2, ENSG00000280032, CD3D, AP001267.4, KMT2A, IFT46, ENSG00000254621, CXCR5,
MCAM, MFRP, ENSG00000289553, LOC101929227, SORL1, SORL1-AS1, HSPA8, MIR4493, ZNF202, ENSG00000290080, OR8F1P, VSIG2, MSANTD2, MSANTD2-AS1, HEPN1, RNU6-874P, ENSG00000255188, PRDM10, PRDM10-DT, SLC6A12, AC006205.1, NINJ2-AS1, RAD52, ERC1, AC004803.1,
ENSG00000289832, ENSG00000287698, AC005293.1, ENSG00000203648, LINC02371, TEAD4, ENSG00000250770, ENSG00000272921, RN7SL391P, SCNN1A, ENSG00000276718, GAPDH, NOP2, ZNF384, ENSG00000289303, MLF2, LAG3, U47924.3, ATN1, EMG1, PHB2, ENSG00000290146, C1S, C1R, PEX5,
AC018653.1, ENSG00000290059, CLEC4C, RPS20P29, ENSG00000176654, RPS20P28, FAM86FP, ENSG00000256552, M6PR, LINC00612, A2M-AS1, CLEC2B, ENSG00000255958, MAGOHB, STYK1, LINC02366, ENSG00000235930, IQSEC3P2, ENSG00000277705, BORCS5, LOH12CR2, GPR19, DDX47, GPRC5D-AS1, RERG-AS1,
MGST1, PIK3C2G, PLEKHA5, RN7SL67P, AEBP2, RNU6-254P, SLCO1A2, ENSG00000256353, DNAI7, ETFRF1, AC019209.1, ENSG00000255968, AC055720.2, TM7SF3, PPFIBP1, REP15, AC009511.2, ENSG00000255951, AC012150.1, FAR2, ENSG00000257599, AC009320.1, LINC00941, FLJ13224, ENSG00000256159,
DENND5B, RNU5F-4P, ENSG00000233381, AMN1, AMN1-AS1, FGD4, YARS2, AC087588.3, PKP2, CPNE8, RPL7AP74, REDIC1, SLC2A13, YAF2, PPHLN1, RPL21P101, PUS7L, IRAK4, ENSG00000289229, RPL13AP21, SLC38A4, AMIGO2, PCED1B, AC004241.3, AC024257.1,
CCNT1, DRC2, RPL32P27, KMT2D, ENSG00000258017, TUBA1C, DNAJC22, SPATS2, FAIM2, SMARCD1, COX14, AC074032.1, LIMA1, RNU6-1093P, FAM186A, ENSG00000271018, SLC11A2, SMAGP, SCN8A, TAMALIN, NR4A1, AC068888.2, IGFBP6, ENSG00000258074, AAAS,
CALCOCO1, SCAT2, AC078778.1, CBX5, HNRNPA1, ENSG00000289154, COPZ1, ITGA5, GTSF1, OR6C70, OR10AE3P, CD63, ORMDL2, SARNP, DNAJC14, TMEM198B, PYM1, SUOX, RPS26, AC034102.3, ERBB3, ESYT1, AC034102.6, SPRYD4, GLS2,
ENSG00000285528, PTGES3, NACA, ENSG00000273536, MYO1A, LRP1, INHBC, METTL1, EEF1AKMT3, ENSG00000257921, AC025165.5, AC025165.4, LINC03235, GIHCG, LRIG3-DT, AC078814.1, TBK1, AC135279.4, GNS, ENSG00000255866, LINC02454, LOC105369187, LINC02421, SAXO6, AC022511.1,
ENSG00000256678, ENSG00000289595, CPM, CCT2, MIR3913-1, MIR3913-2, CNOT2, PRANCR, AC025575.1, TPH2, AC090109.1, ENSG00000236333, KRR1, BBS10, OSBPL8, ENSG00000257526, CSRP2, AC124784.1, LIN7A, RASSF9, ENSG00000252850, LOC105369885, LOC100287355, AC010201.1, ENSG00000139323,
GALNT4, ENSG00000270344, LINC02392, LOC124903074, AC126175.2, ENSG00000289605, CLLU1, ENSG00000266923, ENSG00000257345, ENSG00000257512, NUDT4, ENSG00000257252, UBE2N, CRADD, AC073655.1, NTN4, AMDHD1, LTA4H, APAF1, IKBIP, ENSG00000257803, ENSG00000258230, RNA5SP368, RNA5SP369, NT5DC3,
ENSG00000257327, TTC41P, HSP90B1, MIR3652, TXNRD1-AS1, MTERF2, AC007649.1, ENSG00000258072, ISCU, ENSG00000257221, RNU7-169P, SSH1, DAO, ACACB, FAM222A-AS1, ANAPC7, ARPC3, TCTN1, VHRT, BRAP, ACAD10, MAPKAPK5, MAPKAPK5-AS1, ENSG00000292259, TMEM116,
TRAFD1, OAS1, DTX1, SLC8B1, TBX3-AS1, MED13L, HRK, WSB2, LINC02423, PRKAB1, CIT, PXN-AS1, AC004263.2, RPS20P31, RNU4-1, RNU4-2, PLA2G1B, COX6A1, ENSG00000111780, DYNLL1, NRAV, POP5, ENSG00000286493, HNF1A-AS1, C12orf43,
LOC124903037, ENSG00000286586, MLXIP, DIABLO, RPL21P1, ENSG00000289831, ENSG00000252192, HCAR3, HCAR1, CCDC62, ENSG00000280138, VPS37B, ENSG00000280381, MPHOSPH9, MTRFR, SBNO1-AS1, SBNO1, MIR8072, KMT5A, RILPL2, SNRNP35, ENSG00000247373, DDX55, TCTN2, AC068790.6,
ENSG00000279071, ENSG00000279233, ENSG00000249345, AC079949.1, AC079949.2, AC079949.5, SLC15A4, ADGRD1, ENSG00000255933, RNU6-1017P, ZNF605, RN7SL166P, GJB2, ENSG00000233780, ENSG00000233851, ENSG00000275689, MIPEPP3, LOC101928764, SACS, TNFRSF19, LOC105370295, CPAP, AL138966.2, CDK8, AL160035.1,
ENSG00000218198, GTF3A, ENSG00000186184, URAD, RN7SL272P, PAN3, SLC46A3, UBL3, LINC00572, LINC00365, ALOX5AP, TEX26-AS2, BRCA2, ZAR1L, N4BP2L1, PDS5B, ENSG00000234535, AL390071.1, SPART-AS1, SPART, NHLRC3, COG6, RLIMP1, KBTBD6, KBTBD6-DT,
NAA16, ENSG00000226519, ENSG00000289852, NUFIP1, GPALPP1, GTF2F2, SNORA31B, ENSG00000229303, CPB2, LINC00563, RN7SL700P, LINC00562, SUCLA2, NUDT15, ITM2B, RCBTB2, AL157813.1, ENSG00000287599, ENSG00000289900, SPRYD7, MIR3613, ENSG00000275559, ENSG00000233672, GUCY1B2, NEK3,
ENSG00000285323, MRPS31P5, DIAPH3, LINC00355, RN7SL761P, ENSG00000226554, RPL21P109, LINC00393, AL353660.1, AL139230.1, ENSG00000223458, RPL7P44, ENSG00000236277, SPRY2, AL445647.1, GPC6, AL354811.1, AL160159.1, GPR180, DZIP1, GPR183, AL137139.2, PCCA, ENSG00000274605, TEX30,
ARGLU1, ENSG00000272274, NALF1, AL355810.1, COL4A2-AS1, NAXD, NAXD-AS1, ING1, AL356740.3, F7, PCID2, CUL4A, LDHBP1, AL589743.4, ENSG00000258541, OR4K5, OSGEP, APEX1, RNASE4, ENSG00000259171, RNASE2, AL161747.2, SALL2, ENSG00000259003, ENSG00000259054,
DAD1, LRP10, HAUS4, MIR4707, C14orf93, BCL2L2, SLC22A17, NGDN, DHRS4L1, DCAF11, NRL, IPO4, AL136295.17, CHMP4A, ENSG00000254692, GMPR2, NEDD8, NEDD8-MDP1, LTB4R, SDR39U1, ENSG00000258744, STXBP6, FOXG1, LINC03199, G2E3-AS1,
G2E3, SCFD1, RPL12P5, COCH-AS1, MIR624, HEATR5A-DT, NUBPL, ENSG00000257155, EGLN3, EAPP, BAZ1A, BAZ1A-AS1, PPP2R3C, RPL23AP70, AL133163.2, NKX2-1, ENSG00000257520, SLC25A21, LOC100422334, GEMIN2, MIA2-AS1, FANCM, RNA5SP384, RPS29, RN7SL1,
ENSG00000278009, AL139099.1, NEMF, RN7SL3, CDKL1, AL359397.1, MAP4K5, ATL1, LOC105370489, NIN, PYGL, ENSG00000258711, LOC124900346, ERO1A, AL365295.1, BMP4, SOCS4, WDHD1, AL139316.1, FBXO34, FBXO34-AS1, CCDC198, LINC00216, ENSG00000258658, ENSG00000258685,
LRRC9, AL133299.1, PCNX4, PCNX4-DT, PPM1A, C14orf39, SIX1, SIX4, PRKCH-AS2, SNAPC1, LOC105370532, LOC124903437, ESR2, AL161756.1, MTHFD1, SPTB, RNU2-14P, ENSG00000214759, ENSG00000259078, CCDC196, ENSG00000289208, PALS1, ARG2, RDH12, ZFYVE26,
ENSG00000258623, AL133313.1, ACTN1-DT, DDX18P1, EXD2, SRSF5, COX16, MAP3K9-DT, PCNX1, AC004825.2, SIPA1L1-AS1, MIR7843, RBM25, ENSG00000258813, PSEN1, ENSG00000258524, COQ6, FAM161B, ENTPD5, BBOF1, PGF, EIF2B2, MLH3, AL049780.2, ENSG00000289340,
FLVCR2, TGFB3, AL136040.2, ENSG00000258605, SEL1L, RNU6-835P, ENSG00000258826, SPATA7, PTPN21, FOXN3, FOXN3-AS1, CALM1, AL512791.1, LINC00642, LINC02317, PPP4R3A, FBLN5, TRIP11, CPSF2, NDUFB1, LINC02287, CHGA, PRIMA1, FAM181A, FAM181A-AS1,
SERPINA6, SERPINA3, DICER1, DICER1-AS1, CLMN, LINC02292, SYNE3, SYNE3-AS1, AL133467.2, ATG2B, GSKIP, PAPOLA, ENSG00000260806, YY1, ENSG00000258982, SLC25A47, LINC00523, ENSG00000289278, RTL1, MIR654, MIR300, MIR376B, MIR376A2, MIR376A1, LOC124903387,
LINC00239, MOK, CINP, TECPR2, LINC02323, RN7SL546P, ENSG00000259515, ENSG00000270705, AL161669.3, BAG5, COA8, ENSG00000256500, KLC1, ENSG00000279140, CLBA1, PACS2, RPS20P33, TEDC1, IGHV4-59, IGHV4-80, ENSG00000290326, ENSG00000276141, ENSG00000290399, GOLGA6L2, SNRPN,
SNORD115-48, UBE3A, AC022613.3, TJP1, LINC02249, ARHGAP11A, EMC4, AC079203.2, SLC12A6, NOP10, NUTM1, LPCAT4, ENSG00000280396, ENSG00000270304, LINC01852, LOC105370777, ENSG00000259269, CCDC9B, RPL9P27, DLL4, OIP5-AS1, ENSG00000285920, TYRO3, MIR626, MAPKBP1,
TMEM87A, GANC, ZNF106, HAUS2, LRRC57, ENSG00000285942, TTBK2, UBR1, TMEM62, TUBGCP4, ZSCAN29, RN7SL487P, ENSG00000262560, MFAP1, WDR76, CTDSPL2, ENSG00000259595, EIF3J, EIF3J-DT, SPG11, SORD, ENSG00000259418, AC051619.7, ENSG00000259354, AC090527.3,
ENSG00000260170, SQOR, CEP152, ENSG00000259700, GALK2, COPS2, ENSG00000259467, SLC27A2, MIR4713HG, TIPE3, RPS13P8, MYO5C, ENSG00000231169, ATOSA, ENSG00000280362, RAB27A, AC018926.2, PIGB, PIGBOS1, LINC00926, ENSG00000260870, CGNL1, AC012653.2, ALDH1A2, AC084781.1,
AC084781.2, SNORD3P1, ENSG00000259353, ENSG00000259738, RPL21P14, CCNB2, ENSG00000259238, ENSG00000259557, TLN2, ENSG00000259370, AC087612.1, APH1B, CA12, USP3-AS1, MIR422A, DAPK2-AS1, CSNK1G1, PCLAF, ENSG00000259316, TRIP4, ENSG00000243403, ENSG00000239465, PLEKHO2, ENSG00000249240, SPG21,
MTFMT, PARP16, SNORA24B, HACD3, AC011939.2, RAB11A, RNU6-1, SKOR1-AS1, KIF23-AS1, KIF23, RPLP1, AC026583.1, LINC02204, AC009269.5, THAP10, LRRC49, ENSG00000243568, TMEM202, ARIH1, ENSG00000261423, CD276, LOXL1, LOXL1-AS1, AC090826.2, ENSG00000260103,
AC012435.3, ARID3B, CLK3, AC100835.1, CSK, SCAMP2, PPCDC, MIR631, PTPN9, ENSG00000260892, CIMAP1C, ENSG00000187812, ENSG00000291009, PSTPIP1, AC090181.2, TSPAN3, TBC1D2B, SH2D7, ENSG00000279235, CTSH, ENSG00000288592, ST20, LOC100420205, ARNT2-AS3, TLNRD1,
ENSG00000277782, AC103858.2, AC023034.1, UBE2Q2P2, ENSG00000259637, HOMER2, RAMAC, ZSCAN2, LOC105370947, ENSG00000291159, PDE8A, RNU7-195P, ENSG00000259699, MESP2, AP3S2, NGRN, ENSG00000275674, CRTC3, LINC01585, BLM, CRTC3-AS1, MAN2A2, ENSG00000259661, PRC1, ENSG00000258741,
ENSG00000289200, ENSG00000288872, ENSG00000258895, MCTP2, ENSG00000259702, AC012409.1, ENSG00000280291, ENSG00000259275, AC015722.1, LUNAR1, MEF2A, SELENOS, ENSG00000289271, LOC124903567, ENSG00000260803, NPRL3, HBZP1, PGAP6, RPL23AP5, AL023881.1, MIR3176, WDR90, ENSG00000228201, Z97653.1, LMF1,
SSTR5, SSTR5-AS1, UBE2I-AS1, UQCC4, PERCC1, AL031710.2, LINC02124, NHERF2, NTHL1, TSC2, RNPS1, ENSG00000260778, ABCA3, ABCA17P, TBC1D24, AC106820.4, PDPK1, PRSS33, SNORA3C, PRSS41, ENSG00000289222, HCFC1R1, THOC6, ZNF213, ZNF213-AS1,
MEFV, ENSG00000279330, TIGD7, ZNF75A, AC025283.2, ZNF597, LINC01569, ENSG00000288935, VASN, AC012676.3, CDIP1, ENSG00000261612, MGRN1, PPL, EEF2KMT, ABAT, ENSG00000260764, CARHSP1, CARHSP1-DT, LITAFD, AC012178.1, ENSG00000261617, AC027277.2, AC007220.2, PRM3,
LOC124900380, AC010654.1, U95743.1, MIR193B, BFAR, NOMO1, AC136443.3, MIR3179-1, KIAA2013P1, ABCC6, AC136624.1, ABCC6P1, AC136618.1, RNU6-1340P, ENSG00000260430, ENSG00000261759, SYT17, CCP110, VPS35L, KNOP1, IQCK, GPRC5B, GP2, ACSM5, ACSM2A,
ACSM1, AC004381.1, RNU6-944P, DNAH3, ENSG00000290675, NDUFAB1, PLK1, SLC5A11, AQP8, KDM8, SULT1A2, SH2B1, AC133550.3, RABEP2, SPNS1, ENSG00000261067, ENSG00000291188, AC009093.4, MIR3680-2, MVP, ENSG00000238045, TMEM219, HIRIP3, INO80E, PPP4C,
GDPD3, ENSG00000273724, SMG1P5, ITGAL, AC116348.3, ZNF768, ENSG00000278922, ZNF764, ZNF688, AC002310.2, ENSG00000288983, ENSG00000260899, TMEM265, MIR762HG, MIR4519, STX4, KAT8, AC135050.5, PRSS8, RUSF1, RUSF1-DT, ORC6, ENSG00000259821, ABCC12, ABCC11,
LONP2, N4BP1, ENSG00000289119, LOC105371240, SYNAGE, ENSG00000260249, RNA5SP426, SOD1P2, AC009166.1, LOC107984901, TOX3, CHD9NB, ENSG00000228695, CES1P1, CES1, OGFOD1, NUDT21, BBS2, MT1E, NUP93, MIR138-2, CETP, RSPRY1, PSME3IP1, AC009090.1,
ENSG00000288753, KIFC3, USB1, MMP15, RNU6-1110P, SLC38A7, ENSG00000260851, ENSG00000280416, CES4A, MATCAP1, E2F4, FBXL9P, TMEM208, ENSG00000262691, ZDHHC1, RIPOR1, AC027682.6, GFOD2, PSKH1, LCAT, NFATC3, AC020978.5, AC020978.4, SLC7A6, RNU4-30P,
AC126773.3, HAS3, ENSG00000260914, PDF, TERF2, AC012321.1, NQO1-AS1, ENSG00000260290, SNORA62, RNU6-23P, RPS27P26, FCSK, ENSG00000279412, CMTR2, ZNF23, ENSG00000247324, HP, HPR, AC009087.1, AC009075.1, LINC01572, AC002044.1, ENSG00000279591, HCCAT5, ENSG00000261227,
AC009120.2, RNU6-237P, RFWD3, TMPOP2, AC099508.2, TMEM170A, ENSG00000261717, ENSG00000291051, CPHXL, LINC02131, CLEC3A, AC079414.3, MAF, RNU6-1191P, ENSG00000279021, ENSG00000279841, RN7SL134P, HSBP1, CDH13-AS2, ENSG00000288849, SLC38A8, MIR5093, GSE1, GINS2, LINC02188,
C16orf95, C16orf95-DT, BANP, ENSG00000260420, SNAI3, RNF166, CDT1, APRT, SLC22A31, ANKRD11-AS2, LOC128462377, DPEP1, FANCA, TCF25, ENSG00000198211, MC1R, DBNDD1, GLOD4, MRM3, LOC101927727, INPP5K, PITPNA-AS1, PITPNA, PRPF8, AC130343.2,
ENSG00000262445, AC099684.3, HIC1, SMG6, SRR, CLUH, ENSG00000263312, AC087292.1, ENSG00000263219, GGT6, AC118754.2, ARRB2, ZMYND15, ENSG00000280254, C17orf107, DERL2, MIS12, MED31, C17orf100, TEKT1, ASGR2, ASGR1, DLG4, GABARAP, ENSG00000279641,
ELP5, CTDNEP1, SLC2A4, AC003688.2, PLSCR3, TMEM256, ENSG00000262481, CHRNB1, SLC35G6, SNORA48, MPDU1, MPDU1-AS1, TP53, CNTROB, TRAPPC1, GUCY2D, ENSG00000279174, VAMP2, ENSG00000263620, AURKB, RANGRF, ENSG00000271029, MYH10, AC118755.1, TMEM220,
TMEM220-AS1, ENSG00000285220, ZNF18, ENSG00000289910, AC005224.2, AC002553.1, NCOR1, SNHG29, ZNF624, AC098850.2, ENSG00000260328, AC104024.3, FLCN, ENSG00000264187, PEMT, SMCR5, DRG2, EVPLL, ENSG00000290655, SLC5A10, ALDH3A1, SPECC1, ENSG00000232889, VN1R71P, NOS2,
ENSG00000266527, TNFAIP1, IFT20, FOXN1, SPAG5, ENSG00000227543, AC010761.5, FAM222B, PHF12, MYO18A, SSH2, AC023389.1, LOC124900394, TMIGD1, ENSG00000290928, ENSG00000290858, MIR4733, MIR4733HG, SUZ12, MYO1D, MYO1D-DT, RAD51D, ENSG00000267046, AC015849.4, CCL3L3,
DUSP14, YWHAEP7, SOCS7, LASP1, RPL19, ENSG00000214546, ERBB2, PGAP3, PSMD3, CSF3, ENSG00000265799, MED24, CASC3, CDC6, RARA-AS1, CCR7, SMARCE1, KRT10-AS1, KRT12, KRT23, KRTAP2-3, KRTAP4-5, KRT17, GAST, JUP,
NT5C3B, CNP, RNU7-97P, ATP6V0A1, HSD17B1P1, HSD17B1, HSD17B1-AS1, AC100793.4, PSME3, RNU6-287P, LINC00671, AARSD1, ENSG00000267595, ENSG00000279602, RNU6-1137P, MPP2, HROB, UBTF, AC003102.1, ENSG00000288877, GFAP, ACBD4, ENSG00000233483, ENSG00000267278, ENSG00000267446,
ARHGAP27, ENSG00000204652, ENSG00000291018, CDC27, AC068234.3, KPNB1, KPNB1-DT, AC018521.6, PNPO, ENSG00000234494, CDK5RAP3, AC036222.1, ENSG00000270781, LOC124904116, TAC4, ENSG00000249176, H1-9P, COL1A1, ENSG00000253102, LRRC59, AC021491.4, RSAD1, ANKRD40CL, SPAG9, ENSG00000263125,
NOG, COIL, RNF126P1, AKAP1, AC007114.2, MSI2, ENSG00000286732, AC015813.1, AC005962.1, MKS1, LOC105371841, ENSG00000286788, RNF43, MTMR4, ENSG00000289147, ENSG00000290039, RNU1-108P, RAD51C, TRIM37, LOC124904039, MIR454, PRR11, SKA2, ENSG00000265313, ENSG00000280852,
APPBP2, ENSG00000259349, MED13, TLK2, AC005828.4, TACO1, MAP3K3, STRADA, SMARCD2, ENSG00000256826, ENSG00000270714, ENSG00000265982, ENSG00000291117, ENSG00000272400, APOH, ENSG00000264630, CACNG4, ENSG00000289877, ENSG00000264093, C17orf58, AC005332.4, ENSG00000290793, AC005332.1, SLC16A6, ARSG,
AC007780.1, WIPI1, PRKAR1A, ABCA6, ENSG00000230258, KCNJ2-AS1, ENSG00000228639, LINC01152, LINC02097, SOX9-AS1, CPSF4L, LINC00469, GPRC5C, FDXR, CDR2L, SLC25A19, ENSG00000228007, TMEM94, CASKIN2, TSEN54, SMIM5, GALK1, AC087289.5, MRPL38, GALR2,
ZACN, EXOC7, UBALD2, PRPSAP1, SPHK1, RPL7P49, RHBDF2, CYGB, AC015802.5, SNORD1B, SNORD1A, AC015802.1, LOC122455342, ENSG00000267084, ST6GALNAC1, ENSG00000267168, RNU6-97P, LOC105371899, ENSG00000280122, AC111182.1, LINC01987, TNRC6C, SYNGR2, ENSG00000267676, CBX8,
LINC01979, EIF4A3, ENSG00000279259, MIR4730, RPTOR, ENSG00000289764, RPL12P37, CHMP6, AC127496.2, BAIAP2-DT, BAIAP2, TEPSIN, ENSG00000185168, FAAP100, NPLOC4, TSPAN10, PDE6G, MCRIP1, ENSG00000262831, ENSG00000278876, MAFG, MILIP, CCDC57, MIR6787, AC132872.1,
LINC01970, HEXD, MIR8078, AP000915.2, SMCHD1, ENSG00000265907, ENSG00000177337, DLGAP1-AS3, AP001496.1, L3MBTL4, LOC124904242, PTPRM, AP001094.1, MTCL1, GACAT2, AP000864.1, NDUFV2, ENSG00000265257, RALBP1, AP005432.2, VAPA, NAPG, ENSG00000266604, AP001109.1, ENSG00000266955,
ENSG00000266995, ENSG00000280302, ENSG00000289550, PRELID3A, SPIRE1, CEP76, PSMG2, ENSG00000267239, AP005131.4, RNMT, MIMS1, RNU6-316P, ENSG00000283294, RPL21P128, AC015878.2, ABHD3, RPL34P32, ENSG00000265758, AC091043.1, AC091588.2, CABLES1, TTC39C, TTC39C-AS1, AC090772.1, AC023983.1,
TAF4B, KCTD1, CHST9, MIR302F, TTR, DSG2-AS1, RNF138, ENSG00000265008, DTNA, MAPRE2, ZSCAN30, ZNF271P, AC011815.1, INO80C, ENSG00000267140, ENSG00000289891, MIR3975, RMP24, ENSG00000278986, SLC39A6, ENSG00000288917, AC055840.1, SETBP1-DT, SLC14A2, PIAS2,
KATNAL2, ENSG00000279366, ZBTB7C, RNA5SP456, ENSG00000266997, CXXC1, MAPK4, MRO, AC009271.1, ONECUT2, FECH, MALT1, MALT1-AS1, ENSG00000267486, PIGN, AC064801.1, ZCCHC2, BCL2, KDSR, KDSR-DT, SOCS6, LINC01909, ENSG00000278971, RNA5SP460, TIMM21,
FBXO15, CYB5A, AC090398.2, AC015819.2, ZNF516-AS1, ENSG00000266256, ENSG00000276397, CCND3P2, AC027575.2, ATP9B, AC125437.1, LOC124904332, HSBP1L1, ADNP2, CDC34, ENSG00000267530, LOC101928450, ELANE, ARID3A, AC005379.1, WDR18, AC004528.1, CNN2, POLR2E, GPX4,
ATP5F1D, CIRBP-AS1, ENSG00000279488, APC2, ATP8B3, AC012615.1, ENSG00000279653, GADD45B, ENSG00000105694, MIR7850, ZNF554, AC119403.1, TLE2, GNA15-DT, ENSG00000252408, MFSD12, AC005786.2, TBXA2R, TJP3, DAPK3, CREB3L3, SIRT6, ANKRD24, AC011498.3, PLIN4,
PLIN5, MYDGF, FEM1A, AC005523.1, TINCR, RPL36, LONP1, DUS3L, ENSG00000289543, CAPS, AC104532.2, RFX2-AS1, CLPP, AC011491.3, GTF2F1, ENSG00000214347, SLC25A23, TNFSF14, ADGRE1, CLEC4GP1, MAP2K7, AC010336.1, FBN3, ANGPTL4, RAB11B-AS1,
MARCHF2, ENSG00000279827, ZNF559, ZNF559-ZNF177, ZNF266, ENSG00000287275, ENSG00000196605, C3P1, AC020931.1, ANGPTL6, MRPL4, AC011511.3, ICAM4, KRI1, CDKN2D, SLC44A2, ANGPTL8, TSPAN16, EPOR, ZNF833P, ZNF439, ENSG00000237273, ZNF442, RPS29P23, ZNF709,
ENSG00000269755, GET3, RNASEH2A, RTBDN, LYL1, IER2, BRME1, CC2D1A, RFX1, AC022098.4, MIR1199, C19orf67, ADGRL1, DDX39A, TECR, DNAJB1, MIR639, NDUFB7, ENSG00000269787, SYDE1, AC005785.1, CYP4F3, ENSG00000267241, ENSG00000291059, ENSG00000269243,
HSH2D, TMEM38A, SMIM7, ENSG00000268790, MYO9B, HAUS8, ENSG00000269095, USHBP1, GTPBP3, MVB12A, AC010319.3, RPL21P130, UNC13A, B3GNT3, JAK3, RPL18A, ENSG00000269145, IFI30, RAB3A, AC005759.1, CIST1, PDE4C, RN7SL513P, GDF15, MIR3189,
LRRC25, SSBP4, ELL, COPE, DDX49, ENSG00000280282, GATAD2A, ZNF101, ENSG00000266904, ZNF56P, ZNF253, ZNF90, ENSG00000268272, ZNF626, ENSG00000269110, ZNF714, ZNF738, ZNF100, ENSG00000269458, ENSG00000269837, AC092329.4, LINC01224, RPSA2, ZNF726, LINC02987,
AC011524.2, LINC00906, POP4, C19orf12, ENSG00000289030, DPY19L3, PDCD5, ENSG00000290058, AC008805.2, SLC7A9, AC008738.1, AC008738.3, AC008738.5, ENSG00000243864, GPI, UBA2, LOC124904695, ENSG00000271049, LINC02965, ZNF30, ENSG00000270876, GRAMD1A, ENSG00000269303, MIR6887, ENSG00000221857,
FXYD1, ENSG00000279619, AC002128.2, HAMP, FFAR1, GPR42, DMKN, HAUS5, HAUS5-DT, RBM42, COX6B1, PRODH2, NFKBID, ENSG00000267786, CAPNS1, AC092295.1, ZNF260, ZNF829, ZNF568, ZNF585A, ZNF527, AC022144.1, HNRNPL, SIRT2, NFKBIB,
FBXO17, PAK4, SYCN, EID2B, PSMC4, ZNF780B, PRX, BLVRB, SPTBN4, ENSG00000268975, AC008537.2, ENSG00000271299, CYP2S1, AXL, LOC105372401, EXOSC5, BCKDHA, AC011462.2, RPS19, ARHGEF1, RABAC1, DEDD2, ZNF526, CIC, CXCL17,
RNU4-60P, AC005392.1, LYPD3, PLAUR, IRGC, SMG9, ZNF155, ZNF224, ZNF225-AS1, ZNF234, ENSG00000289428, ZNF227, ENSG00000252200, BCL3, APOE, APOC2, ENSG00000242675, MIR6088, VASP, EML2, MIR330, ENSG00000279407, FBXO46, RSPH6A, NANOS2,
CCDC61, IGFL2-AS1, PPP5C, AC011484.1, PNMA8B, AC008635.1, AP2S1, ARHGAP35, NPAS1, TMEM160, AC010519.1, BICRA, BICRA-AS2, ENSG00000259108, ELSPBP1, CARD8, CARD8-AS1, ZNF114, ENSG00000268186, SACK1E, MAMSTR, BCAT2, GYS1, RN7SL708P, LIN7B,
DKKL1, PIH1D1, RPS11, PRRG2, NOSIP, BCL2L12, IRF3, PRMT1, MED25, VRK3, JOSD2, SMIM47, AC010325.2, SIGLECL1, ETFB, LIM2, ENSG00000269388, LINC01530, ZNF649, ZNF528, ZNF528-AS1, ZNF611, ENSG00000241434, ZNF331, MIR512-1,
SEPTIN7P8, ENSG00000232220, TARM1, OSCAR, CNOT3, MBOAT7, TSEN34, LAIR1, KIR3DP1, ENSG00000267265, RDH13, EPS8L1, AC010327.5, AC010327.7, TMEM190, AC020922.3, SBK2, ZNF524, ZNF865, ZNF784, ZSCAN5A, ZSCAN5A-AS1, ENSG00000213014, ENSG00000266907, ZNF835,
PEG3, MIMT1, ZIM2, ENSG00000268379, ZNF805, ZNF543, ZNF547, TRAPPC2B, ENSG00000268133, ZNF548, ENSG00000269533, ZNF17, ZNF749, ZNF419, ENSG00000268107, ZNF773, ZNF549, AC003682.1, ZNF587, LOC124904784, ZNF8-ERVK3-1, ZNF8-DT, ZNF8, ERVK3-1, ZSCAN22,
LOC105372480, RPS5, MIR4754, SLC27A5, AC012313.9, ENSG00000269032, SH3YL1, ACP1, ENSG00000290112, EIPR1, TRAPPC12, ADI1, LOC124907725, RNASEH1, RNASEH1-DT, ENSG00000286905, COLEC11, AC010907.2, ENSG00000291325, U91324.1, ID2-AS1, AC093904.4, KLF11, RNU7-176P, SLC66A3,
ROCK2, ENSG00000230952, RNU2-13P, LOC100506405, AC068286.1, MYCN, GACAT3, VSNL1, TTC32, ENSG00000271991, MATN3, PUM2, LDAH, APOB, AC010872.2, ENSG00000234946, MFSD2B, WDCP, RNU6-370P, ENSG00000286829, ENSG00000289567, DTNB, ENSG00000217718, KIF3C, RAB10,
MAPRE3, MAPRE3-AS1, AC013403.2, MPV17, EIF2B4, SNX17, ZNF513, ZNF512, ENSG00000259080, CCDC121, GPN1, SLC4A1AP, MRPL33, WDR43, YPEL5, SLC30A6, SLC30A6-DT, FEZ2, PRKD3, LINC03063, AC016995.1, ENSG00000271443, ARHGEF33, ENSG00000229692, LINC01913,
EML4, EML4-AS1, MTA3, ENSG00000215263, ZFP36L2, LINC01126, ENSG00000252804, PLEKHH2, C1GALT1C1L, LRPPRC, ENSG00000288707, ENSG00000276229, ENSG00000277809, AC093702.1, EPAS1, LINC01820, LINC02583, LOC124906002, ENSG00000284608, AC016722.1, TTC7A, EPCAM, ENSG00000234690, MSH2, ENSG00000201010,
NRXN1, LOC105369165, CHAC2, MIR3682, ACYP2, ENSG00000289065, AC092839.2, ENSG00000289627, PRORSD1P, RNU6-634P, PNPT1, ENSG00000226702, FANCL, AC007250.1, ENSG00000271707, AC010733.2, CCT4, COMMD1, B3GNT2, OTX1, RPL27P5, VPS54, AC012368.1, LGALSL, ENSG00000223935,
ENSG00000288986, AC007880.1, LINC01800, RN7SL211P, RPL11P1, RAB1A, ETAA1, LINC01829, ENSG00000284932, SNRNP27, AC007881.2, LOC124900538, CCT7, ALMS1P1, DUSP11, AC073046.1, ENSG00000279201, DCTN1, MRPL53, PCGF1, SEMA4F, LINC01291, POLE4, TACR1-AS1, DNAH6,
ENSG00000213400, MAT2A, VAMP8, USP39, C2orf68, IMMT, AC009309.1, MRPL35, FABP1, ENSG00000288734, EIF2AK3-DT, ENSG00000283270, ENSG00000291142, CYP4F32P, FAM95A, ENSG00000287362, ENSG00000232931, STARD7, NCAPH, ARID5A, KANSL3, COX5B, RNU7-96P, TMEM131, ATP5F1BP1,
INPP4A, TSGA10, AC079447.1, C2orf15, LIPT1, ENSG00000273155, MITD1, MRPL30, REV1, ENSG00000238029, PDCL3, NPAS2, ENSG00000289077, AC092168.2, SNORD89, LOC105373514, IL1R2, AC007271.1, IL1R1-AS1, ENSG00000256637, AC012360.2, TSLIG2, ENSG00000272994, GCC2, GCC2-AS1,
RPL10P5, RANBP2, CCDC138, NPHP1, ENSG00000227992, MIR4435-2HG, DBF4P2, ENSG00000225496, FBLN7, ZC3H6, TTL, AC012442.2, AMANZI, IL1RN, PAX8-AS1, RABL2A, RPL23AP7, SLC35F5, ACTR3, AC110769.2, ACTR3-AS1, LINC01191, AC010982.2, DPP10, DPP10-AS3,
DBI, C2orf76, SCTR-AS1, EPB41L5, TMEM185B, INHBB, GLI2, ERCC3, AC068282.1, AC068282.2, PROC, AMMECR1L, AC012306.2, RPL21P34, LINC01856, POTEF, MED15P9, ENSG00000234398, FAM168B, MTND6P10, MTCYBP10, AC073869.3, CCDC74A, AC097532.2, AC097532.3,
MGAT5, CCNT2, ENSG00000224043, MAP3K19, ZRANB3, UBXN4, ENSG00000237939, AC114763.2, LRP1B, KYNU, ENSG00000229143, EPC2, ARL5A, CACNB4, ENSG00000283228, GALNT13, ENSG00000228837, GPD2, AC096589.1, UPP2, CD302, AC009961.4, LINC01806, PSMD14-DT, AC008063.2,
RPL7P61, GRB14, COBLL1, AC019197.1, RNA5SP111, SCN2A, RN7SKP152, RNU6-766P, PHOSPHO2, CFAP210, ENSG00000213160, LOC124900531, SSB, DCAF17, METTL8, ENSG00000233934, HAT1, LOC105373742, ENSG00000232788, CDCA7, ENSG00000227180, AC010894.3, RNU6-1290P, ATP5MC3, LNPK,
HOXD11, ENSG00000237380, MIR3128, IFT70A, PDE11A, OSBPL6, PRKRA, PLEKHA3, SESTD1, ZNF385B, CWC22, UBE2E3, MIR4437, ENSG00000289389, NCKAP1, DUSP19, ZC3H15, ENSG00000288866, AKAP19, INPP1, CAVIN2, ENSG00000213946, LINC01827, SLC39A10, HECW2-AS1,
PGAP1, SATB2, FTCDNL1, CLK1, NDUFB3, HYCC2, ENSG00000289698, AC007279.2, SNORD70, SNORD70B, RPL13AP12, CARF, WDR12, AC080075.1, PARD3B, AC007679.1, ZDBF2, CREB1, RPL9P14, CRYGC, LANCL1, ENSG00000288732, CPS1-IT1, VWC2L, ENSG00000237525,
LINC00607, IGFBP2, ENSG00000287498, ENSG00000233143, AAMP, TMBIM1, CATIP-AS2, SLC11A1, CTDSP1, AC021016.3, USP37, CNOT9, CNPPD1, RETREG2, ENSG00000290093, TUBA4A, PTPRN, ENSG00000290000, ENSG00000234446, FARSB, MOGAT1, ACSL3, WDFY1, ENSG00000286239, ENSG00000224826,
CUL3, IRS1, AC010735.2, SLC19A3, RNA5SP121, CCL20, CAB39, GPR55, AC012507.3, RNU1-93P, ENSG00000237039, SNORC, DGKD, MROH2A, MSL3P1, ENSG00000279809, SH3BP4, RNU1-31P, COL6A3, HES6, PER2, ENSG00000283635, AC012485.2, LINC02991, AC124861.2,
CAPN10, CAPN10-DT, AGXT, FARP2, ENSG00000237940, ENSG00000289556, FAM110A, RAD21L1, SDCBP2, SDCBP2-AS1, SIRPA, AL117335.1, STK35, AP5S1, PANK2, ENSG00000229539, RPS4XP2, PRND, TMEM230, GPCPD1, SHLD1, ENSG00000215589, FERMT1, LOC128706665, SLX4IP,
AL050403.2, ENSG00000230990, AL109837.2, AL161938.1, AL050320.1, FLRT3, MACROD2, LOC613266, DSTN, AL035045.1, KAT14, DZANK1, POLR3F, LINC00652, LCDR, LINC00261, FOXA2, ENSG00000230400, LOC124904963, ENSG00000279164, CST13P, CST5, ENSG00000236168, LOC284798, ENTPD6,
AL121772.3, NINL, ENSG00000236542, ENSG00000226465, ENSG00000290901, TTLL9, AL121583.1, ASXL1, NOL4L, C20orf203, AL031668.2, CDC42P1, ENSG00000236388, MMP24OS, ENSG00000290934, ERGIC3, FER1L4, CPNE1, RBM12, RPF2P1, LOC124904972, RAB5IF, DSN1, MTCL2, MROH8
